CTRB1 (Homo sapiens): relations recorded in curated interaction databases

CTRB1 interacts with APP (BIND); CTRB2 (IntAct/BioGRID) [PMID 28514442]; NEK6 (HPRD) [PMID 15012588]; PNMA2 (IntAct/BioGRID) [PMID 26186194, 28514442, 33961781]; SERPINA1 (HPRD) [PMID 6983488]; SERPINA3 (HPRD) [PMID 2435303]; SERPINF2 (HPRD) [PMID 2456616]; SPINK1 (BIND) [PMID 1870127]; TNS4 (BIND) [PMID 15806167].